# positive regulation of CD4-positive, alpha-beta T cell activation (GO:2000516)

Organism: Mus musculus
Source: miEAA, GO Annotations indirect mature

microRNAs (2):
- mmu-miR-3082-5p
- mmu-miR-5101
